Inh L3-5 Sst Ggtlc3 (id:312)
Homo sapiens, Enrichr library HuBMAP ASCT plus B augmented w RNAseq Coexpression

Set type: marker genes of a cell type
Resource: https://hubmapconsortium.github.io/ccf-asct-reporter/

Genes (96):
- UHRF2P1 (ubiquitin like with PHD and ring finger domains 2 pseudogene 1)
- ANKRD36BP2 (ankyrin repeat domain 36B pseudogene 2)
- ASPA (aspartoacylase)
- TIGD1 (tigger transposable element derived 1)
- ANKRD36C (ankyrin repeat domain 36C)
- BAZ2B (bromodomain adjacent to zinc finger domain 2B)
- POU5F2 (POU domain class 5, transcription factor 2)
- REV3L (REV3 like, DNA directed polymerase zeta catalytic subunit)
- NEGR1 (neuronal growth regulator 1)
- KPNA5 (karyopherin subunit alpha 5)
- ABCC9 (ATP binding cassette subfamily C member 9)
- ZNF483 (zinc finger protein 483)
- ZC3H11D (zinc finger CCCH-type containing 11D)
- OR11A1 (olfactory receptor family 11 subfamily A member 1)
- KCNJ6 (potassium inwardly rectifying channel subfamily J member 6)
- ZNF280D (zinc finger protein 280D)
- SCAPER (S-phase cyclin A associated protein in the ER)
- HNRNPA1P54 (heterogeneous nuclear ribonucleoprotein A1 pseudogene 54)
- EFCAB6 (EF-hand calcium binding domain 6)
- KIAA1328 (KIAA1328)
- ADAM32 (ADAM metallopeptidase domain 32)
- ZNF493 (zinc finger protein 493)
- ADH4 (alcohol dehydrogenase 4 (class II), pi polypeptide)
- MBD5 (methyl-CpG binding domain protein 5)
- MCF2L2 (MCF.2 cell line derived transforming sequence-like 2)
- FRK (fyn related Src family tyrosine kinase)
- SMAD2 (SMAD family member 2)
- ADAMTSL3 (ADAMTS like 3)
- ABCA9 (ATP binding cassette subfamily A member 9)
- PIK3C3 (phosphatidylinositol 3-kinase catalytic subunit type 3)
- ZBTB20 (zinc finger and BTB domain containing 20)
- AKAP9 (A-kinase anchoring protein 9)
- LRRTM2 (leucine rich repeat transmembrane neuronal 2)
- TBCK (TBC1 domain containing kinase)
- RELN (reelin)
- CCDC144A (coiled-coil domain containing 144A)
- TBC1D8B (TBC1 domain family member 8B)
- MGAT4C (MGAT4 family member C)
- INTU (inturned planar cell polarity protein)
- XKR4 (XK related 4)
- FTO (FTO alpha-ketoglutarate dependent dioxygenase)
- PCDHA4 (protocadherin alpha 4)
- SHPRH (SNF2 histone linker PHD RING helicase)
- CYP46A1 (cytochrome P450 family 46 subfamily A member 1)
- AGO3 (argonaute RISC catalytic component 3)
- ANKRD36B (ankyrin repeat domain 36B)
- CFAP69 (cilia and flagella associated protein 69)
- RPAP2 (RNA polymerase II associated protein 2)
- CHD9 (chromodomain helicase DNA binding protein 9)
- GALR1 (galanin receptor 1)
- ZNF445 (zinc finger protein 445)
- FAM228B (family with sequence similarity 228 member B)
- RUFY2 (RUN and FYVE domain containing 2)
- ASB3 (ankyrin repeat and SOCS box containing 3)
- GPR22 (G protein-coupled receptor 22)
- CDKL5 (cyclin dependent kinase like 5)
- TMEM45A (transmembrane protein 45A)
- HTN1 (histatin 1)
- CCDC122 (coiled-coil domain containing 122)
- GPLD1 (glycosylphosphatidylinositol specific phospholipase D1)
- CFAP54 (cilia and flagella associated protein 54)
- EYS (EGF-like photoreceptor maintenance factor)
- UNC80 (unc-80 subunit of NALCN channel complex)
- WDPCP (WD repeat containing planar cell polarity effector)
- CCDC30 (coiled-coil domain containing 30)
- MAGI2 (membrane associated guanylate kinase, WW and PDZ domain containing 2)
- GPR137C (G protein-coupled receptor 137C)
- ZNF471 (zinc finger protein 471)
- ZNF891 (zinc finger protein 891)
- CSMD3 (CUB and Sushi multiple domains 3)
- ZDHHC15 (zDHHC palmitoyltransferase 15)
- KCNB1 (potassium voltage-gated channel subfamily B member 1)
- TMEM212 (transmembrane protein 212)
- TBC1D32 (TBC1 domain family member 32)
- SLC7A14 (solute carrier family 7 member 14)
- CCDC144BP (coiled-coil domain containing 144B, pseudogene)
- CSPG4P12 (chondroitin sulfate proteoglycan 4 pseudogene 12)
- MIPOL1 (mirror-image polydactyly 1)
- BLOC1S6 (biogenesis of lysosomal organelles complex 1 subunit 6)
- KANSL1L (KAT8 regulatory NSL complex subunit 1 like)
- ZNF382 (zinc finger protein 382)
- FRRS1L (ferric chelate reductase 1 like)
- UBN2 (ubinuclein 2)
- FGF13 (fibroblast growth factor 13)
- ASTN2 (astrotactin 2)
- SPATA6L (spermatogenesis associated 6 like)
- ZSCAN30 (zinc finger and SCAN domain containing 30)
- ORC4 (origin recognition complex subunit 4)
- MYLK3 (myosin light chain kinase 3)
- GNRHR2 (gonadotropin releasing hormone receptor 2 (pseudogene))
- FSIP2 (fibrous sheath interacting protein 2)
- UNC13C (unc-13 homolog C)
- ANKRD36 (ankyrin repeat domain 36)
- ATP9B (ATPase phospholipid transporting 9B)
- REXO1L1P (REXO1 like 1, pseudogene)
- SCN1A (sodium voltage-gated channel alpha subunit 1)
